Set: human brain microvascular endothelial cell
Species: Homo sapiens
Database: Harmonizome dataset TISSUES Text-mining Tissue Protein Expression Evidence Scores
Set type: tissue
Association: protein-tissue associations from automated text-mining of biomedical literature
Measurement: association by text-mining

Genes (165):
CLDN5, OCLN, VCAM1, TJP1, ICAM1, TMEM207, B3GALNT1, ENKUR, ST8SIA2, CDH5, SELE, HAS1, IMP3, STX1A, ABCA10, RPSA, CAV1, PTK2, ABCB1, TNF, STX2, CCL2, MMP9, GPR4, HSP90B1,
SECTM1, RAC3, RAC1, ABCA6, VASP, PLAT, TJP2, ABCC1, ABCA5, DYRK3, AKT1, CXCL12, F11R, PLB1, MMP2, CTSA, IL1B, VEGFA, CCL3, CLDN12, CCR5, ABCA8, ESAM, ITGA4, A4GALT,
FN1, PIN4, PLG, ARPC2, CXCL8, TAT, ABCG2, GPS2, APOBEC3A, MRPS7, CXCL1, PKIA, SEBOX, ARHGEF2, SLC25A16, SLC2A1, MAP3K10, MYLK3, CTTN, MYL11, TFRC, KDR, AIFM1, CCR3, AGER,
B3GALT4, SLC15A3, CLPB, PTK2B, EZR, NOS3, NINJ1, APOBEC3B, CD44, NSL1, PXN, SLC22A4, ATR, IL6, MYL12B, RTKN, PDE2A, EEA1, MYLK, AQP4, FERMT1, SLC15A4, TOMM40, LAMA4, ALB,
SLC4A4, CNR2, IFNB1, CLDN3, ABCA2, TPM4, EPHA2, MARVELD2, SERPINE1, EGR1, PINK1, ABCC5, SRC, C1QB, ABCC3, PAK1, CARD16, CD4, SLC38A1, SLC37A4, MCL1, ABCC4, ARL6IP5, IDO1, TIMP1,
CXCL11, ST3GAL1, FABP5, ELAVL1, CYBA, GCH1, HTR2A, CD47, PRKCA, CLDN16, PTPRB, CASP3, ELL, CNMD, CD34, CXCL10, SLC29A1, SLC25A20, FLT1, PDE3B, CCL5, CXCL2, ERVW-1, ABCA3, ABCC6,
VAV2, WNT3, MAP3K11, CDC42, STAT3, NR1I3, ZYX, ICAM3, UGCG, SLC27A1, NR1I2, HBEGF, TF, TIMP2, LDLR
